# regulation of humoral immune response

Organism: Rattus norvegicus
Source: Gene Ontology annotations
Aspect: biological process
Evidence codes: ISO sequence orthology

Any process that modulates the frequency, rate, or extent of a humoral immune response.

Genes annotated directly (2):
- Cd37 (CD37 molecule): acts upstream of or within, ISO
- Spns2 (SPNS lysolipid transporter 2, sphingosine-1-phosphate): acts upstream of or within, ISO | involved in, ISO

Further genes annotated to more specific terms (55):
A2m, Acod1, C1qbp, C3, C4bpa, C4bpb, C6, Camp, Ccr7, Cd46, Cd46l1, Cd55, Cd59b, Cd5l, Cfh, Cfhr1, Cfi, Cfp, Clu, Cr1l, Cr2, Evpl, Fcer2, Fcgr2b, Foxj1,
Gata6, Gimap5, Hpx, Il17a, Il17f, Il1b, Ivl, Klk1c10, LOC134480016, Lta, Masp1, Mbl2, Nod2, Pgc, Phb1, Ppl, Ppp2r3c, Ptpn6, Ptprc, RT1-DMa, Rup2l2, Serping1, Spink5, Susd4, Tnf,
Trem2, Vsig4, Zp3, Zp3r, Zp4

Identifier: GO:0002920
Parent terms: is a regulation of immune response
Regulates: regulates humoral immune response
Child terms with annotated genes: regulation of antimicrobial humoral response (13); negative regulation of humoral immune response (21); positive regulation of humoral immune response (25); regulation of humoral immune response mediated by circulating immunoglobulin (20); regulation of complement activation (29)
